Reactome Pathways 2014
Organism: Homo sapiens
Source: Harmonizome

## Transcriptional activation of cell cycle inhibitor p21
Genes: CDKN1A, TP53

## Transcription from mitochondrial promoters
Genes: MTERF1, POLRMT, TFAM, TFB2M

## PKA-mediated phosphorylation of key metabolic factors
Genes: MLXIPL, PFKFB1, PRKACA, PRKACB, PRKACG

## Reactions specific to the complex N-glycan synthesis pathway
Genes: FUT8, MAN2A1, MAN2A2, MGAT2

## Autointegration results in viral DNA circles
Genes: BANF1, HMGA1, PSIP1

## Synthesis of IPs in the ER lumen
Genes: MINPP1

## Neurophilin interactions with VEGF and VEGFR
Genes: FLT1, KDR, NRP1, NRP2

## Beta-oxidation of very long chain fatty acids
Genes: ABCD1, ACAA1, ACOT8, ACOX1, CRAT, HSD17B4

## Synthesis of dolichyl-phosphate-glucose
Genes: ALG5

## 5-Phosphoribose 1-diphosphate biosynthesis
The chemical reactions and pathways resulting in the formation of 5-phosphoribose 1-diphosphate, also known as 5-phosphoribosyl-1-pyrophosphate. (Gene Ontology, GO_0006015)
Genes: PRPS1, PRPS1L1, PRPS2

## Synthesis of Ketone Bodies
Genes: ACAT1, BDH1, HMGCL, HMGCS2

## Binding and entry of HIV virion
Genes: CCR5, CD4, CXCR4, PPIA

## Mitochondrial transcription initiation
Genes: POLRMT, TFAM, TFB2M

## Synthesis of UDP-N-acetyl-glucosamine
Genes: GFPT1, GFPT2, GNPNAT1, PGM3, UAP1

## Serotonin clearance from the synaptic cleft
Genes: ALDH2, MAOA

## Synthesis of PI
Genes: CDIPT, CDS1

## Synthesis and processing of ENV and VPU
Genes: FURIN

## Biosynthesis of A2E, implicated in retinal degradation
Genes: NAPEPLD

## Transport and synthesis of PAPS
Genes: PAPSS1, PAPSS2, SLC26A1, SLC26A2, SLC35B2, SLC35B3

## Synthesis of dolichyl-phosphate mannose
Genes: DPM1, DPM2, DPM3

## Interconversion of 2-oxoglutarate and 2-hydroxyglutarate
Genes: ADHFE1, D2HGDH, L2HGDH

## Synthesis of 5-eicosatetraenoic acids
Genes: ALOX5, ALOX5AP, GPX1, GPX2, GPX4, LTC4S

## Activation of RAS in B cells
Genes: HRAS, KRAS, NRAS, RASGRP1, RASGRP3

## Synthesis of 12-eicosatetraenoic acid derivatives
Genes: ALOX12, ALOX12B, ALOX15, GPX1, GPX2, GPX4

## Synthesis of CL
Genes: CRLS1

## ATM mediated response to DNA double-strand break
Genes: ATM, BRCA1, H2AX, MDC1, NBN

## Translesion synthesis by Pol zeta
Genes: MAD2L2, REV3L

## Hypusine synthesis from eIF5A-lysine
Genes: DHPS, DOHH, EIF5A, EIF5A2

## The fatty acid cycling model
Genes: UCP1, UCP2, UCP3

## Synthesis of PIPs at the ER membrane
Genes: PI4K2B, PI4KA, SACM1L

